cellular response to topologically incorrect protein
Homo sapiens, Harmonizome dataset GO Biological Process Annotations

Any process that results in a change in state or activity of a cell (in terms of movement, secretion, enzyme production, gene expression, etc.) as a result of a protein that is not folded in its correct three-dimensional structure. (Gene Ontology, GO_0035967)

Link: http://amigo.geneontology.org/amigo/term/GO:0035967
Set type: biological process
Association: gene-biological process associations from curated gene annotations
Measurement: association by literature curation

Genes (8):
ATXN3L, STUB1, ATXN3, UBE2W, PACRG, RHBDD1, HDAC6, PRKN
